Organism: Caenorhabditis elegans
Source: Alliance of Genome Resources disease annotations
Evidence codes: IEA electronic annotation

Associated genes (1):
- F46F11.1 (Inositol hexakisphosphate and diphosphoinositol-pentakisphosphate kinase): implicated via orthology, IEA based on PPIP5K2 (Hsa)

Disease: autosomal recessive nonsyndromic deafness 100
An autosomal recessive nonsyndromic deafness characterized by prelingual onset of profound sensorineural deafness without vestibular involvement that has material basis in homozygous or compound heterozygous mutation in the PPIP5K2 gene on chromosome 5q21.1.
Identifier: DOID:0111638
Synonyms: autosomal recessive deafness 100; DFNB100; HEARING LOSS, AUTOSOMAL RECESSIVE 100; PPIP5K2-RELATED CONDITION
Parent terms: is a autosomal recessive nonsyndromic deafness
